microRNA set: AADN04001900.1
Species: Gallus gallus
Database: miEAA, miRBase Chromosomes mature

microRNAs (2):
- gga-miR-7470-3p
- gga-miR-7470-5p
